Organism: Danio rerio
Source: FishEnrichr library Phenotype GeneRIF Predicted zscore
Set type: genes predicted for the term from their co-expression with genes already linked to it

Genes (116):
- actl6a (actin like 6A)
- alcamb (activated leukocyte cell adhesion molecule b)
- apela (apelin receptor early endogenous ligand)
- arf1 (ARF GTPase 1)
- arf5 (ADP-ribosylation factor 5)
- asb11 (ankyrin repeat and SOCS box containing 11)
- aurka (aurora kinase A)
- aurkb (aurora kinase B)
- bmp2b (bone morphogenetic protein 2b)
- bms1 (BMS1 ribosome biogenesis factor)
- brd2a (bromodomain containing 2a)
- ccnd1 (cyclin D1)
- cdc25b (cell division cycle 25B)
- cdc6 (cell division cycle 6 homolog (S. cerevisiae))
- cdk2 (cyclin dependent kinase 2)
- cdkn1ca (cyclin dependent kinase inhibitor 1Ca)
- cdt1 (chromatin licensing and DNA replication factor 1)
- cdx4 (caudal type homeobox 4)
- cfdp1 (chromatin remodeling protein CFDP1)
- ctcf (CCCTC-binding factor (zinc finger protein))
- cxcr4a (C-X-C motif chemokine receptor 4a)
- cyp26a1 (cytochrome P450 family 26 subfamily A member 1)
- ddx27 (DEAD-box helicase 27)
- ddx39ab (DExD-box helicase 39Ab)
- dhx16 (DEAH-box helicase 16)
- dld (deltaD)
- dpy30 (dpy-30 histone methyltransferase complex regulatory subunit)
- dtl (denticleless E3 ubiquitin protein ligase adapter)
- dvl2 (dishevelled segment polarity protein 2)
- elavl1a (ELAV like RNA binding protein 1a)
- esco2 (establishment of sister chromatid cohesion N-acetyltransferase 2)
- etv4 (ETS variant transcription factor 4)
- etv5b (ETS variant transcription factor 5b)
- eve1 (even-skipped-like1)
- ezh2 (enhancer of zeste 2 polycomb repressive complex 2 subunit)
- fbl (fibrillarin rRNA 2'-O-methyltransferase)
- foxd3 (forkhead box D3)
- foxi1 (forkhead box i1)
- fzd7b (frizzled class receptor 7b)
- gar1 (GAR1 ribonucleoprotein)
- gbx1 (gastrulation brain homeobox 1)
- gdf3 (growth differentiation factor 3)
- gpc4 (glypican 4)
- gsc (goosecoid)
- hcfc1a (host cell factor C1a)
- hdac1 (histone deacetylase 1)
- hells (helicase, lymphoid specific)
- her1 (hairy-related 1)
- her5 (hairy-related 5)
- her7 (hairy and enhancer of split related-7)
- her8a (hairy-related 8a)
- hes3 (hes family bHLH transcription factor 3)
- hes6 (hes family bHLH transcription factor 6)
- hspb1 (heat shock protein family B (small) member 1)
- id1 (inhibitor of DNA binding 1, HLH protein)
- irx7 (iroquois homeobox 7)
- kri1 (KRI1 homolog)
- leo1 (LEO1 component of Paf1/RNA polymerase II complex)
- mapk14a (mitogen-activated protein kinase 14a)
- med27 (mediator complex subunit 27)
- metap2b (methionyl aminopeptidase 2b)
- mych (myelocytomatosis oncogene homolog)
- myf5 (myogenic factor 5)
- ncaph (non-SMC condensin I complex, subunit H)
- nipblb (NIPBL cohesin loading factor b)
- nog1 (noggin 1)
- nom1 (nucleolar protein with MIF4G domain 1)
- nop10 (NOP10 ribonucleoprotein homolog (yeast))
- nucleolin (nucleolin multifunctional protein)
- nusap1 (nucleolar and spindle associated protein 1)
- nxt2 (nuclear transport factor 2-like export factor 2)
- olig4 (oligodendrocyte transcription factor 4)
- pes1 (pescadillo ribosomal biogenesis factor 1)
- pnn (pinin, desmosome associated protein)
- polr1d (RNA polymerase I and III subunit D)
- pou5f3 (POU domain, class 5, transcription factor 3)
- prim1 (DNA primase subunit 1)
- prmt6 (protein arginine methyltransferase 6)
- prps1a (phosphoribosyl pyrophosphate synthetase 1A)
- psenen (presenilin enhancer, gamma-secretase subunit)
- rac1a (Rac family small GTPase 1a)
- rad51 (RAD51 recombinase)
- rarab (retinoic acid receptor, alpha b)
- rax (retina and anterior neural fold homeobox)
- rbmx (RNA binding motif protein X-linked)
- ror2 (receptor tyrosine kinase-like orphan receptor 2)
- ruvbl1 (RuvB-like AAA ATPase 1)
- ruvbl2 (RuvB-like AAA ATPase 2)
- ryk (receptor like tyrosine kinase)
- sae1 (SUMO1 activating enzyme subunit 1)
- sec13 (SEC13 homolog, nuclear pore and COPII coat complex component)
- selenoh (selenoprotein H)
- sfrp1a (secreted frizzled-related protein 1a)
- slc43a1a (solute carrier family 43 member 1a)
- smad5 (SMAD family member 5)
- smarca4a (SWI/SNF related BAF chromatin remodeling complex subunit ATPase 4a)
- smo (smoothened, frizzled class receptor)
- smyd5 (SMYD family member 5)
- snai1a (snail family zinc finger 1a)
- snu13b (SNU13 homolog, small nuclear ribonucleoprotein b (U4/U6.U5))
- snw1 (SNW domain containing 1)
- sox3 (SRY-box transcription factor 3)
- sp1 (sp1 transcription factor)
- ssrp1a (structure specific recognition protein 1a)
- stm (starmaker)
- tbx16 (T-box transcription factor 16)
- tdgf1 (teratocarcinoma-derived growth factor 1)
- tomm22 (translocase of outer mitochondrial membrane 22 homolog (yeast))
- tp53 (tumor protein p53)
- ttk (ttk protein kinase)
- unga (uracil DNA glycosylase a)
- vgll4l (vestigial like 4 like)
- vox (ventral homeobox)
- vrtn (vertebrae development associated)
- wdr43 (WD repeat domain 43)
- ybx1 (Y box binding protein 1)

Gene list: telomerase activity
